GO term: phosphatidylinositol 3-kinase complex, class III
Species: Macaca mulatta
Database: Gene Ontology annotations
Description: A phosphatidylinositol 3-kinase complex that contains a catalytic class III phosphoinositide 3-kinase (PI3K) subunit bound to a regulatory (adaptor) subunit. Additional adaptor proteins may be present. Class III PI3Ks have a substrate specificity restricted to phosphatidylinositol (PI).
Identifier: GO:0035032
Synonyms: class III PI3K complex; phosphoinositide 3-kinase complex, class III
Parent terms: is a phosphatidylinositol 3-kinase complex
Child terms with annotated genes: phosphatidylinositol 3-kinase complex, class III, type I (4); phosphatidylinositol 3-kinase complex, class III, type II (5)
Aspect: cellular component
Evidence codes: IBA biological aspect of ancestor; IEA electronic annotation

Genes annotated directly (2):
- ATG14 (autophagy related 14): part of, IBA; IEA
- NRBF2 (nuclear receptor binding factor 2): colocalizes with, IEA

Genes annotated directly: part of, IEA (7):
PIK3R4, ATG13, RB1CC1, UVRAG, ULK1, BECN1, PIK3C3

Further genes annotated to more specific terms (1):
- BECN2 (beclin 2)
